Organism: Drosophila melanogaster
Source: Gene Ontology annotations
Aspect: molecular function
Evidence codes: ISS sequence or structural similarity

Genes annotated directly (2):
- CG34452 (uncharacterized protein): enables, ISS
- CG34451 (uncharacterized protein): enables, ISS

Further genes annotated to more specific terms (25):
beta3GalTII, beta4GalT7, C1GalTA, CG11357, CG11384, CG12715, CG12910, CG18558, CG2975, CG2983, CG30036, CG30037, CG3038, CG3119, CG31915, CG34056, CG34057, CG3655, CG8668, CG8673, CG8708, CG9395, GalT1, Plod, tgy

GO term: galactosyltransferase activity
Catalysis of the transfer of a galactosyl group to an acceptor molecule, typically another carbohydrate or a lipid.
Identifier: GO:0008378
Parent terms: is a hexosyltransferase activity
Child terms with annotated genes: UDP-galactosyltransferase activity (27); beta-1,3-galactosyltransferase activity (18)
